Organism: Homo sapiens
Source: HGNC gene groups

SCAN domain containing (58):
MZF1 PEG3 SCAND1 SCAND3 ZFP69 ZFP69B ZKSCAN1 ZKSCAN2 ZKSCAN3 ZKSCAN4 ZKSCAN5 ZKSCAN7 ZKSCAN8 ZNF165 ZNF174 ZNF18 ZNF197 ZNF202 ZNF213 ZNF215 ZNF232 ZNF24 ZNF263 ZNF274 ZNF287
ZNF394 ZNF396 ZNF397 ZNF444 ZNF445 ZNF446 ZNF449 ZNF483 ZNF496 ZNF500 ZNF75D ZSCAN1 ZSCAN10 ZSCAN12 ZSCAN16 ZSCAN18 ZSCAN2 ZSCAN20 ZSCAN21 ZSCAN22 ZSCAN23 ZSCAN25 ZSCAN26 ZSCAN29 ZSCAN30
ZSCAN31 ZSCAN32 ZSCAN4 ZSCAN5A ZSCAN5B ZSCAN5C ZSCAN5DP ZSCAN9

Paraneoplastic Ma antigens (14):
- MOAP1 (modulator of apoptosis 1)
- PNMA1 (PNMA family member 1)
- PNMA2 (PNMA family member 2)
- PNMA3 (PNMA family member 3)
- PNMA5 (PNMA family member 5)
- PNMA6A (PNMA family member 6A)
- PNMA6B (PNMA family member 6B (pseudogene))
- PNMA6E (PNMA family member 6E)
- PNMA6F (PNMA family member 6F)
- PNMA8A (PNMA family member 8A)
- PNMA8B (PNMA family member 8B)
- PNMA8C (PNMA family member 8C)
- ZCCHC12 (zinc finger CCHC-type containing 12)
- ZCCHC18 (zinc finger CCHC-type containing 18)

Family (12):
- RTL6
- RTL8C
- RTL4
- RTL10
- RTL3
- RTL8B
- RTL9
- RTL1
- RTL8A
- RTL5
- PEG10 (paternally expressed 10)
- LDOC1 (LDOC1 regulator of NFKB signaling)

ARC (1):
ARC

ASPRV1 (1):
- ASPRV1 (aspartic peptidase retroviral like 1)

Gene group: Gag like LTR retrotransposon derived genes
Genome searches with dedicated sequence profiles for capsid Gag domains identified human gag-like genes, which can be classified into five distinct families on the basis of their sequence similarity to Gag proteins from different retrotransposon families. References: PMID:16979784.
Identifier: HGNC group 1411
Parent terms: subgroup of Retrotransposon derived genes
Child terms with annotated genes: SCAN domain containing (58); Paraneoplastic Ma antigens (PNMA) (14); Retrotransposon Gag like family (RTL) (12); Retrotransposon Gag derived ARC (1); Retrotransposon derived ASPRV1 (1)
